Phenotype: thymus hyperplasia
Species: Mus musculus
Database: Mouse Genome Informatics, Mammalian Phenotype annotations of single-gene genotypes
Description: increase in the number of normal cells in normal arrangement in the thymus, typically resulting in increased size
Identifier: MP:0000708
Synonyms: hyperplastic thymus; increased thymus cellularity; thymic hyperplasia
Parent terms: is a enlarged thymus

Genes whose perturbation gives this phenotype (31):
- Stk4 (serine/threonine kinase 4): Stk4<tm1.1Kina>/Stk4<tm1.1Kina> PMID:19339990
- Zfp871 (zinc finger protein 871): Zfp871<tm1a(EUCOMM)Wtsi>/Zfp871<+> PMID:34257081
- Zfp14 (zinc finger protein 14): Zfp14<tm1Xch>/Zfp14<tm1Xch> PMID:36349645; Zfp14<tm1Xch>/Zfp14<+> PMID:36349645
- Nfatc2 (nuclear factor of activated T cells, cytoplasmic, calcineurin dependent 2): Nfatc2<tm1Srf>/Nfatc2<tm1Srf> PMID:9710223
- Adrm1 (adhesion regulating molecule 1 26S proteasome ubiquitin receptor): Adrm1<Gt(OST128063)Lex>/Adrm1<Gt(OST128063)Lex> PMID:21048919
- Cdkn2c (cyclin dependent kinase inhibitor 2C): Cdkn2c<tm1Yxi>/Cdkn2c<tm1Yxi> PMID:9744866
- Klf13 (Kruppel-like transcription factor 13): Klf13<tm1Kren>/Klf13<tm1Kren> PMID:17442931
- Sit1 (suppression inducing transmembrane adaptor 1): Sit1<tm1Lsmn>/Sit1<tm1Lsmn> PMID:16107703
- Cyld (CYLD lysine 63 deubiquitinase): Cyld<tm1Lex>/Cyld<tm1Lex> PMID:17053834
- Aktip (AKT interacting protein): Fts/Fts<+> PMID:7956835; Fts/Fts<+> PMID:8598454
- Cdkn2a (cyclin dependent kinase inhibitor 2A): Cdkn2a<tm2.1Rdp>/Cdkn2a<tm2.1Rdp> PMID:11544531
- Erap1 (endoplasmic reticulum aminopeptidase 1): Erap1<tm1Dgen>/Erap1<tm1Dgen>
- Pttg1 (pituitary tumor-transforming gene 1): Pttg1<tm1Sme>/Pttg1<tm1Sme> PMID:11682618
- Lcn2 (lipocalin 2): Lcn2<tm1Mrgr>/Lcn2<tm1Mrgr> PMID:21507940
- Sac3d1 (SAC3 domain containing 1): Sac3d1<tm1Hnaka>/Sac3d1<tm1Hnaka> PMID:18838617
- Ptpn22 (protein tyrosine phosphatase, non-receptor type 22 (lymphoid)): Ptpn22<tm1.1Draw>/Ptpn22<tm1.1Draw> PMID:23619366; Ptpn22<tm1.1Draw>/Ptpn22<+> PMID:23619366
- Lgals9 (lectin, galactose binding, soluble 9): Lgals9<tm1.1Cfg>/Lgals9<tm1.1Cfg> PMID:23118208
- Rnasel (ribonuclease L (2', 5'-oligoisoadenylate synthetase-dependent)): Rnasel<tm1Slvm>/Rnasel<tm1Slvm> PMID:9351818
- H2-Aa (histocompatibility 2, class II antigen A, alpha): H2-Aa<b-tm1Blt>/H2-Aa<b-tm1Blt> PMID:8398989
- Vdr (vitamin D (1,25-dihydroxyvitamin D3) receptor): Vdr<tm1Mbd>/Vdr<tm1Mbd> PMID:16476050
- Bhlhe40 (basic helix-loop-helix family, member e40): Bhlhe40<tm1Tan>/Bhlhe40<tm1Tan> PMID:11668339
- Cdkn1b (cyclin dependent kinase inhibitor 1B): Cdkn1b<tm1Kin>/Cdkn1b<tm1Kin> PMID:8646779; Cdkn1b<tm1Mlf>/Cdkn1b<tm1Mlf> PMID:8646781
- Tbata (thymus, brain and testes associated): Tbata<tm1Faf>/Tbata<tm1Faf> PMID:20937703
- Cish (cytokine inducible SH2-containing protein): Cish<tm1.2Cdon>/Cish<tm1.2Cdon> PMID:23727894
- Il10 (interleukin 10): Il10<tm1Cgn>/Il10<tm1Cgn> PMID:16476050
- Foxn1 (forkhead box N1): Foxn1<tm1.1Cbln>/Foxn1<+> PMID:22072979
- Ttc9 (tetratricopeptide repeat domain 9): Ttc9<tm1Vcl>/Ttc9<tm1Vcl> PMID:25798063; Ttc9<tm1Vcl>/Ttc9<+> PMID:25798063
- Soat1 (sterol O-acyltransferase 1): Soat1<ald>/Soat1<ald>
- Tcrg (T cell receptor gamma chain): Tcrg<tm1Scar>/Tcrg<tm1Scar> PMID:16034115
- Il2rg (interleukin 2 receptor, gamma chain): Il2rg<tm1Wjl>/Y PMID:15263024
- Tnfsf10 (tumor necrosis factor (ligand) superfamily, member 10): Tnfsf10<tm1Mjs>/Tnfsf10<tm1Mjs> PMID:12577054
